GO term: biliverdin reductase [NAD(P)H] activity
Species: Xenopus tropicalis
Database: Gene Ontology annotations
Description: Catalysis of the reaction: bilirubin IXalpha + NAD(P)+ = biliverdin IXalpha + NAD(P)H + H+.
Identifier: GO:0004074
Synonyms: biliverdin reductase [NAD(P)+] activity
Parent terms: is a oxidoreductase activity, acting on the CH-CH group of donors, NAD or NADP as acceptor
Aspect: molecular function
Evidence codes: IBA biological aspect of ancestor; IEA electronic annotation

Genes annotated directly (2):
- blvra (biliverdin reductase A): enables, IEA; IBA
- LOC116406791 (biliverdin reductase B): enables, IBA
